Organism: Rattus norvegicus
Source: Rat Genome Database disease ontology annotations
Evidence codes: ISO sequence orthology

Genes annotated directly (1):
- Kit (KIT proto-oncogene receptor tyrosine kinase): ISO from ClinVar PMID:16741525

Disease: central nervous system germinoma
Identifier: DOID:4438
Synonyms: germinoma of CNS
Parent terms: is a germinoma; is a central nervous system germ cell tumor
